Organism: Mus musculus
Source: Gene Ontology annotations
Aspect: molecular function
Evidence codes: IEA electronic annotation; ISS sequence or structural similarity

Genes annotated directly (1):
- Gpi1: enables, ISS; IEA

GO term: glucose-6-phosphate 1-epimerase activity
Catalysis of the reaction: alpha-D-glucose 6-phosphate = beta-D-glucose 6-phosphate.
Identifier: GO:0047938
Synonyms: glucose-6 phosphate 1-epimerase activity
Parent terms: is a racemase and epimerase activity, acting on carbohydrates and derivatives
